# TG(20:3n6/20:4(8Z,11Z,14Z,17Z)/20:3n6)

Organism: Homo sapiens
Source: Harmonizome dataset HMDB Metabolites of Enzymes
Set type: metabolite
Association: protein-metabolite associations by manual literature curation
Measurement: association by literature curation

Genes (34):
APOA1, APOA4, APOA5, APOB, APOC3, APOE, CD36, CEL, CES1, CETP, CPT1A, CPT1B, CPT2, DGAT1, DGAT2, LIPA, LIPC, LIPE, LIPF, LIPG, LPL, MGLL, MOGAT1, MOGAT2, MOGAT3,
MTTP, P4HB, PLB1, PNLIP, PNLIPRP1, PNLIPRP2, PNPLA3, PNPLA4, SLC27A1

Link: http://www.hmdb.ca/metabolites/HMDB53953
